CAMK2D (Homo sapiens): relations recorded in MSigDB transcription factor motif sets

CAMK2D has its expression controlled by AHR; ARNT; ATF2; ATF3; CREB1; CUX1; GFI1; HOXA4; JUN; KAT2B; MYC; PAX4; PBX1; POU6F1; SP1; SREBF1.